Organism: Homo sapiens
Source: Harmonizome dataset DisGeNET Gene-Disease Associations
Set type: disease
Association: gene-disease associations curated from genetic association studies
Measurement: genetic association by data aggregation from genome-wide association and other genetic association studies

Genes (113):
ABCB1, ABI1, ACR, AMFR, APOA1, ARHGAP26, BCL10, BCL2L1, CAB39L, CALM1, CALM2, CALM3, CASP1, CD34, CD36, CEBPA, CIRBP, CREBBP, CSF1, CSF1R, CSF2, CSF3, CX3CL1, CXCL8, CYBB,
DERL3, DLD, DNMT3A, EGR1, ELL, EP300, ERG, ERVW-1, ETS1, F3, FABP4, FANCB, FLT3, FOS, FSCN1, GATA1, GORASP1, HLA-A, HLA-DMB, HMGB1, HOXA9, HOXC5, ICAM1, IDH1, IL1B,
IL2RA, IL6, ITGAM, ITGB2, JARID2, KAT6A, KIT, KMT2A, LEP, MACROD1, MLLT10, MLLT3, MLLT6, MPP1, MUC1, MYH11, MYO1F, NME1, NONO, NPM1, NUP98, P4HB, PHF6, PICALM, PIK3CA,
PIK3CB, PIK3CD, PIK3CG, PIK3R3, PLA2G4A, PLG, POLG2, PPARG, PRKAA1, PRKAA2, PRKAB1, PSMD12, PTPN11, RARA, RELA, RORA, RUNX1, S100A9, SEPTIN6, SEPTIN9, SIRPA, SNAP91, SOCS1, SYT1, SYVN1,
TBC1D9, TFRC, TGFB1, THBD, TLR4, TNF, TNFRSF1A, TOP1, TXN, VCAM1, VDR, WNK1, WT1

Gene set: M5B Acute Differentiated Monocytic Leukemia
Link: https://www.disgenet.org/browser/0/1/0/C1318544
